Organism: Homo sapiens
Source: Enrichr library GTEx Tissues V8 2023
Set type: genes expressed above or below average in a tissue or tissue sample
Resource: https://gtexportal.org/home/

Up-regulated or higher (100):
PAK5 STMN2 TMEM163 UBASH3B PTPRR KCND2 NREP POLB CDYL2 CHRNA6 FAM131B SYT9 VWC2 ATP6V1G2 KCTD8 KCNJ3 SH3GL2 PCDHA6 PSD3 PCDHA8 PCDHGC4 CNTN6 MTCL2 ALS2 SRGAP2
VAX2 SLC1A6 CPLX4 CALN1 ADAM22 PLEKHD1 ZBTB18 DIRAS2 GRIA4 TIAM1 BSPH1 SLC6A5 RELN GNG13 GABRA6 SYT2 NDRG3 BEND6 GCSAML BTBD3 SHF CACNB4 SYT4 PRSS51 SRGAP2B
CBLN1 GRIK2 FGF20 PPP1R17 GLCE GPR158 NRXN3 SCN2A RIT2 SPHKAP RAB37 CADPS2 PCLO NEUROD1 TRIM67 CAMK4 CBLN3 KCNK1 ZIC1 FSTL5 ZIC4 CA10 ETV1 RAB3IP GABRA1
GRID2 SNAP25 HTR5A UNC13C STXBP5L PVALB EN2 CA8 ZP2 MKRN2OS CHN2 FGF3 KDM4C GRM1 LGALS16 RIMS1 GPR137C KCNA1 ARHGEF33 DNM3 AKAIN1 SMIM13 PKIB TMEM266 CAMKK2

Gene list: Brain - Cerebellar Hemisphere Female 20-29
